CellMarker 2024
Organism: Homo sapiens
Source: Enrichr
Each entry lists marker genes of a cell type.

Plasma Cell Spleen Human: IGLL5, XBP1, SDC1, JCHAIN, MZB1
Plasma Cell Stomach Human: PTPRC, XBP1, IRF4, SDC1, SLAMF7
Plasmablast Blood Human: XBP1, TNFRSF17, CD27, CD38, MZB1
Plasmablast Peripheral Blood Human: TNFRSF17, CD27, CD38, CD24, MZB1
Plasmacytoid Dendritic Cell Bone Marrow Human: TNFRSF21, NELL1, IL3RA, LILRB4, LILRA4
Plasmacytoid Dendritic Cell Undefined Human: NELL1, IL3RA, IRF8, TLR9, CLEC9A, TCF4, LILRA4, TLR3
Plasmacytoid Dendritic cell(pDC) Bone Marrow Human: NELL1, TCL1A, GZMB, IL3RA, JCHAIN
Plasmacytoid Dendritic cell(pDC) Liver Human: SPIB, IRF8, IRF7, TCF4, CCDC50, LILRA4, ITM2C
Plasmacytoid Dendritic cell(pDC) Lung Human: TCL1A, GZMB, IL3RA, IRF8, TLR7, LILRA4, JCHAIN
Plasmacytoid Dendritic cell(pDC) Spleen Human: SPIB, IRF8, IRF7, TCF4, CCDC50, LILRA4, ITM2C
Plasmacytoid Dendritic cell(pDC) Undefined Human: CLEC4C, NELL1, IL3RA, IRF7, TCF4, LILRA4
Platelet Peripheral Blood Human: CD63, SELP, ITGA2B, PPBP, GATA2, GP9
Polymorphonuclear Myeloid-Derived suppressor(PMN-MDSC) Cell Peripheral Blood Human: MMP8, LCN2, ITGAM, OLR1, S100A9, CAMP, S100A8
Pre-conventional Dendritic Cell Bone Marrow Human: CLEC4C, NELL1, KIT, IL3RA, CSF2RA
Pretubular Aggregate Cell Fetal Kidney Human: CCND1, RANBP1, LHX1, MACROH2A1, WNT4, RAN
Primitive Vesicle Cell Fetal Kidney Human: KIRREL2, DACH2, RFPL1, WFIKKN1, KREMEN2, RSPO1, DSC1
Progenitor Cell Adrenal Gland Human: BCL11A, ERBB3, NF1, RTTN, LGR5, SOX5, POU6F2, SOX6
Progenitor Cell Blood Human: SOX4, SPI1, KIT, CD38, MPO, MS4A3, GATA2, MS4A2
Progenitor Cell Bone Marrow Human: KIT, IRF8, CD38, IRF7, PROM1, CD34
Progenitor Cell Epithelium Human: CCL25, FGB, FGG, OSR2, F3, SOX11, NFE2L2, VTN
Progenitor Cell Kidney Human: SOX2, VIM, SOX9, VCAM1, PROM1, ICAM1
Progenitor Cell Pancreas Human: KRT19, TTYH1, ONECUT2, PDX1, SOX9, HNF1B, SPP1, PTF1A
Progenitor Cell Peripheral Blood Human: GYPA, KIT, CD38, ITGA6, CD36, PROM1
Progenitor Cell Pluripotent Stem Cell Human: SOX2, ID3, TOP2A, VIM, MKI67
Progenitor Cell Prostate Human: KRT19, HNF1A, KRT5, CD8A, CASP3, PDCD1
Progenitor Cell Ventricular Zone Human: SPARC, FABP7, LIX1, TTYH1, PTN, SLC1A3, CLU, HES1
Prospermatogonia Testis Human: NANOS2, RHOXF1, PIWIL4, PAGE2B, MAGEC2, TEX15, MAGEB2, MORC1
Purkinje Cell Undefined Human: HDAC6, ENPP1, PDE1B, S100A1, ATP2B2, PDE5A, ITPR1, PDE9A
Pyramidal Cell Undefined Human: EMX1, POU3F1, DLG4, MAP2, TBR1, FEZF2
Quiescent T Stem Cell Skin Human: LEF1, SELL, TCF7, S1PR1, IL7R, KLF2
Radial Glial Cell Brain Human: SOX2, VIM, NES, HES1, PAX6, GLI3, HOPX
Radial Glial Cell Undefined Human: SOX2, SLC1A3, TNC, HES1, PAX6, GFAP, HES5
Red Blood Cell (Erythrocyte) Blood Human: PTPRC, SPI1, GYPA, ITGA4, TFRC, HBB, HBA2, CD24
Red Blood Cell (Erythrocyte) Lung Human: HBM, HBB, HBD, HBA2, SCN2A
Red Blood Cell (Erythrocyte) Undefined Human: PTPRC, GYPA, ITGB3, MYC, KLF1, ITGAV
Regulatory CD4+ T Cell Undefined Human: GMNN, IL2RA, TNFRSF4, TIGIT, FOXP3
Regulatory T (Treg) Cell Kidney Human: IL32, NCOR2, TNFRSF18, CTLA4, FOXP3
Regulatory T (Treg) Cell Spleen Human: FANK1, IL2RA, RTKN2, CTLA4, ICA1, CORO1B, GBP2, FOXP3
Regulatory T(Treg) Cell Bile Duct Human: ENTPD1, IL2RA, CD8A, GZMB, HAVCR2, PDCD1, FOXP3
Regulatory T(Treg) Cell Bladder Human: IL2RA, TNFRSF18, TNFRSF9, TNFRSF4, TIGIT, FOXP3
